Set: arthritis; asthma; diabetes, type 1; pemphigus; il-1ri
Species: Homo sapiens
Database: Harmonizome dataset GAD Gene-Disease Associations
Description: disease cluster belonging to disease group immune (Genetic Association Database)
Set type: disease
Association: gene-disease associations curated from genetic association studies
Measurement: genetic association by data aggregation from genome-wide association and other genetic association studies

Genes (12):
IL10, IL12B, IL1A, IL1B, IL1R1, IL1RN, IL2, IL4, IL4R, IL6, TGFB1, TNF
